PMC8713783-pnas.2113178118.sd02.xlsx-DN genes-L5 6
Homo sapiens, Enrichr library Rummagene signatures

Study: PMC8713783
Set type: gene sets mined from supplementary tables of open-access papers
Resource: https://rummagene.com/

Labelled down (24):
- NUP133 (nucleoporin 133)
- ZWILCH (zwilch kinetochore protein)
- TM9SF4 (transmembrane 9 superfamily member 4)
- SLC6A8 (solute carrier family 6 member 8)
- TMEM134 (transmembrane protein 134)
- XPC (XPC complex subunit, DNA damage recognition and repair factor)
- PPP1R1B (protein phosphatase 1 regulatory inhibitor subunit 1B)
- SLC29A4 (solute carrier family 29 member 4)
- SSRP1 (structure specific recognition protein 1)
- SMC3 (structural maintenance of chromosomes 3)
- NLGN2 (neuroligin 2)
- SLC45A1 (solute carrier family 45 member 1)
- ETFB (electron transfer flavoprotein subunit beta)
- BCKDK (branched chain keto acid dehydrogenase kinase)
- KLF16 (KLF transcription factor 16)
- INTS1 (integrator complex subunit 1)
- POLR3A (RNA polymerase III subunit A)
- LZTR1 (leucine zipper like post translational regulator 1)
- RIMS3 (regulating synaptic membrane exocytosis 3)
- XRCC6 (X-ray repair cross complementing 6)
- NACC1 (nucleus accumbens associated 1)
- PPP2R5D (protein phosphatase 2 regulatory subunit B'delta)
- ILF2 (interleukin enhancer binding factor 2)
- CEP41 (centrosomal protein 41)
